Gene set: UWB1.289
Species: Homo sapiens
Database: Harmonizome dataset Sanger Dependency Map Cancer Cell Line Proteomics
Description: cell line derived from Ovarian Carcinoma Tumour (Cell Model Passports, SIDM00815)
Link: https://cellmodelpassports.sanger.ac.uk/passports/SIDM00815
Set type: cell line
Association: gene-cell line associations by differential expression of genes across cell lines
Measurement: protein expression by mass spectrometry

Higher abundance (99):
AGPS, APLP2, ARL6IP1, ASNS, AURKB, BET1, BOP1, C2CD5, CCDC51, CDKAL1, COL6A3, CTBP1, DCAF13, DDX18, DDX21, DDX27, DDX50, DDX52, DERL1, DHCR24, DHCR7, DNAJC10, DNAJC19, DOCK6, EARS2,
EIF2AK2, ELAVL1, FOXRED1, GANAB, GCDH, GFM1, GPT2, GTF3C3, H1-1, HACL2, HK2, HS1BP3, HYOU1, IBA57, IMP4, ITGB8, KLRG2, LETM1, LMAN2, LOC442389, LRPPRC, MARS2, MCU, MFGE8, MOGS,
NDUFAF7, NOP9, NPR3, PKP4, PMPCB, POLA1, PRC1, PRKCI, PRKRA, PRPF40A, PRPF6, PTPRJ, PWP1, RAB21, RAB4A, RBM15, RPL13A, RPL26, SCFD1, SEC22B, SERPINB2, SLC20A2, SLC25A11, SLC38A2, SPAG1,
SPON1, SPRYD4, STX4, STX5, STXBP3, SURF6, TFAM, TFB2M, THEM6, THOC3, TIMM44, TMEM205, TOR1A, TRHDE, TUFM, UBE4A, USE1, UXS1, VDAC2, VPS33B, WDR5, XPO7, XYLT2, YES1

Lower abundance (98):
- SUPT7L (SPT7 like, STAGA complex subunit gamma)
- ZNF706 (zinc finger protein 706)
- MLH1 (mutL homolog 1)
- C9orf78 (chromosome 9 open reading frame 78)
- NUDT8 (nudix hydrolase 8)
- SCOC (short coiled-coil protein)
- PHAX (phosphorylated adaptor for RNA export)
- EXOC3 (exocyst complex component 3)
- IRS2 (insulin receptor substrate 2)
- SRP14 (signal recognition particle 14)
- MYO1E (myosin IE)
- TBC1D13 (TBC1 domain family member 13)
- PPDPF (pancreatic progenitor cell differentiation and proliferation factor)
- NUCB2 (nucleobindin 2)
- WIPF1 (WAS/WASL interacting protein family member 1)
- KLK11 (kallikrein related peptidase 11)
- AKAP17A (A-kinase anchoring protein 17A)
- ADH5 (alcohol dehydrogenase 5 (class III), chi polypeptide)
- USP47 (ubiquitin specific peptidase 47)
- SRPK1 (SRSF protein kinase 1)
- DTYMK (deoxythymidylate kinase)
- TUBB2A (tubulin beta 2A class IIa)
- PPP1R9B (protein phosphatase 1 regulatory subunit 9B)
- STK39 (serine/threonine kinase 39)
- GALK1 (galactokinase 1)
- HOXA10 (homeobox A10)
- DYNC1LI2 (dynein cytoplasmic 1 light intermediate chain 2)
- PRKCA (protein kinase C alpha)
- ADGRF1 (adhesion G protein-coupled receptor F1)
- AAMDC (adipogenesis associated Mth938 domain containing)
- ANKRD40 (ankyrin repeat domain 40)
- VARS1 (valyl-tRNA synthetase 1)
- CPD (carboxypeptidase D)
- NUBP2 (NUBP iron-sulfur cluster assembly factor 2, cytosolic)
- OAS2 (2'-5'-oligoadenylate synthetase 2)
- AS3MT (arsenite methyltransferase)
- DPYSL2 (dihydropyrimidinase like 2)
- MED11 (mediator complex subunit 11)
- SRP9 (signal recognition particle 9)
- BIRC6 (baculoviral IAP repeat containing 6)
- RNF181 (ring finger protein 181)
- RABIF (RAB interacting factor)
- ALK (ALK receptor tyrosine kinase)
- CD44 (CD44 molecule (IN blood group))
- ATP2B4 (ATPase plasma membrane Ca2+ transporting 4)
- P2RX4 (purinergic receptor P2X 4)
- ITPK1 (inositol-tetrakisphosphate 1-kinase)
- GMFG (glia maturation factor gamma)
- FERMT3 (FERM domain containing kindlin 3)
- VPS33A (VPS33A core subunit of CORVET and HOPS complexes)
- SMG8 (SMG8 nonsense mediated mRNA decay factor)
- MTFR1L (mitochondrial fission regulator 1 like)
- LRRC57 (leucine rich repeat containing 57)
- PRPSAP1 (phosphoribosyl pyrophosphate synthetase associated protein 1)
- MPDU1 (mannose-P-dolichol utilization defect 1)
- GPATCH11 (G-patch domain containing 11)
- DUSP23 (dual specificity phosphatase 23)
- EIF4EBP1 (eukaryotic translation initiation factor 4E binding protein 1)
- FNBP1L (formin binding protein 1 like)
- CNTN1 (contactin 1)
- NUDT1 (nudix hydrolase 1)
- TFIP11 (tuftelin interacting protein 11)
- TMBIM6 (transmembrane BAX inhibitor motif containing 6)
- CCDC7 (coiled-coil domain containing 7)
- TCN1 (transcobalamin 1)
- RPE (ribulose-5-phosphate-3-epimerase)
- XIAP (X-linked inhibitor of apoptosis)
- NDUFS4 (NADH:ubiquinone oxidoreductase subunit S4)
- AAK1 (AP2 associated kinase 1)
- EXOC5 (exocyst complex component 5)
- SETD3 (SET domain containing 3, actin N3(tau)-histidine methyltransferase)
- RABEPK (Rab9 effector protein with kelch motifs)
- PEX6 (peroxisomal biogenesis factor 6)
- CASP7 (caspase 7)
- ECHDC2 (enoyl-CoA hydratase domain containing 2)
- ARNT (aryl hydrocarbon receptor nuclear translocator)
- BRCA1 (BRCA1 DNA repair associated)
- MAPK15 (mitogen-activated protein kinase 15)
- TRIP4 (thyroid hormone receptor interactor 4)
- AK6 (adenylate kinase 6)
- ANXA5 (annexin A5)
- EXOG (exo/endonuclease G)
- PSMB8 (proteasome 20S subunit beta 8)
- PAXBP1 (PAX3 and PAX7 binding protein 1)
- RING1 (ring finger protein 1)
- SETD2 (SET domain containing 2, histone lysine methyltransferase)
- TSTD1 (thiosulfate sulfurtransferase like domain containing 1)
- CUTA (cutA divalent cation tolerance homolog)
- TSLIG2 (tRNA splicing ligase complex subunit 2)
- C8orf33 (chromosome 8 open reading frame 33)
- DCX (doublecortin)
- BRCA2 (BRCA2 DNA repair associated)
- ENSA (endosulfine alpha)
- AAGAB (alpha and gamma adaptin binding protein)
- PRKAR2B (protein kinase cAMP-dependent type II regulatory subunit beta)
- PRSS23 (serine protease 23)
- OSBPL1A (oxysterol binding protein like 1A)
- FTO (FTO alpha-ketoglutarate dependent dioxygenase)
